# axonemal dynein complex

Organism: Canis lupus familiaris
Source: Gene Ontology annotations
Aspect: cellular component
Evidence codes: IBA biological aspect of ancestor; IEA electronic annotation

A dynein complex found in eukaryotic cilia and flagella; the motor domain heads interact with adjacent microtubules to generate a sliding force which is converted to a bending motion.

Genes annotated directly (1):
- DNAI4 (dynein axonemal intermediate chain 4): part of, IBA; IEA

Genes annotated directly: part of, IEA (13):
- DYNC1H1 (dynein cytoplasmic 1 heavy chain 1)
- DNAH5 (dynein axonemal heavy chain 5)
- A0A8I3MC67
- DRC1 (dynein regulatory complex subunit 1)
- A0A8I3MWS8
- DNAI2 (dynein axonemal intermediate chain 2)
- DNAI3 (dynein axonemal intermediate chain 3)
- DRC2 (dynein regulatory complex subunit 2)
- DNAH2 (dynein axonemal heavy chain 2)
- DNAH7 (dynein axonemal heavy chain 7)
- DNAH12 (dynein axonemal heavy chain 12)
- DNAH9 (dynein axonemal heavy chain 9)
- DNAH8 (dynein axonemal heavy chain 8)

Further genes annotated to more specific terms (6):
A0A8I3MY17, DNAAF19, DNAH1, DNAH17, DNAH3, DNAI1

Identifier: GO:0005858
Parent terms: is a dynein complex; part of axoneme
Child terms with annotated genes: inner dynein arm (7); outer dynein arm (6)
